RNA polymerase II transcribes snRNA genes
Homo sapiens, miEAA, miRPathDB Reactome mature

microRNAs (9):
hsa-miR-410-3p hsa-miR-550a-3p hsa-miR-296-5p hsa-miR-1297 hsa-miR-4465 hsa-miR-200c-5p hsa-miR-6069 hsa-miR-155-5p hsa-let-7b-5p
